# Nervous System Lead Poisoning, Adult

Organism: Homo sapiens
Source: Rat Genome Database disease ontology annotations
Evidence codes: ISO sequence orthology

Neurologic conditions in adults associated with acute or chronic exposure to lead or any of its salts. The most common lead related neurologic syndrome in adults consists of a polyneuropathy involving motor fibers. This tends to affect distal nerves and may present as wrist drop due to RADIAL NEUROPATHY. Additional features of chronic lead exposure include ANEMIA; CONSTIPATION; colicky abdominal pain; a bluish lead line of the gums; interstitial nephritis (NEPHRITIS, INTERSTITIAL); and saturnine gout. An encephalopathy may rarely occur. (From Adams et al., Principles of Neurology, 6th ed, p1212)

Genes annotated directly (1):
- SLC6A1 (solute carrier family 6 member 1): ISO PMID:15149801

Identifier: DOID:9004012
Synonyms: Adult Neurologic Saturnism; Lead Induced Nervous System Diseases, Adult; Lead-Induced Polyneuropathies; Lead Induced Polyneuropathy; Lead Polyneuropathy; Nervous System Toxicity, Lead, Adult
Parent terms: is a Nervous System Lead Poisoning
